# export from the mitochondrion

Organism: Sus scrofa
Source: Gene Ontology annotations
Aspect: biological process
Evidence codes: IEA electronic annotation

The directed movement of substances from the mitochondrion to the cytosol.

Genes annotated directly (1):
- ABCB10 (ATP binding cassette subfamily B member 10): involved in, IEA

Identifier: GO:0170037
Parent terms: is a mitochondrial transmembrane transport
